protein K63-linked deubiquitination
Mus musculus, Gene Ontology annotations

A protein deubiquitination process in which a K63-linked ubiquitin chain, i.e. a polymer of ubiquitin formed by linkages between lysine residues at position 63 of the ubiquitin monomers, is removed from a protein.

Identifier: GO:0070536
Parent terms: is a protein deubiquitination
Aspect: biological process
Evidence codes: IBA biological aspect of ancestor; IDA direct assay; IEA electronic annotation; IMP mutant phenotype; ISO sequence orthology; ISS sequence or structural similarity

Genes annotated directly (17):
- Otud4 (OTU domain containing 4): involved in, IDA PMID:29395066; IEA; ISO
- Shmt2 (serine hydroxymethyltransferase 2 (mitochondrial)): involved in, IEA; ISO
- Usp9x (ubiquitin specific peptidase 9, X chromosome): involved in, ISS; ISO
- Usp17le (ubiquitin specific peptidase 17-like E): involved in, ISS
- Otub2 (OTU domain, ubiquitin aldehyde binding 2): involved in, ISS; ISO
- Abraxas2 (BRISC complex subunit): involved in, IMP PMID:21195082; IMP PMID:24075985; ISS; ISO
- Brcc3 (BRCA1/BRCA2-containing complex, subunit 3): involved in, IDA PMID:23246432; IEA; ISS; ISO
- Usp13 (ubiquitin specific peptidase 13 (isopeptidase T-3)): acts upstream of or within, ISO PMID:26280536 | involved in, ISS; ISO
- Stambpl1 (STAM binding protein like 1): involved in, IEA
- Usp7 (ubiquitin specific peptidase 7): involved in, IDA PMID:39868537
- Tnfaip3 (tumor necrosis factor, alpha-induced protein 3): acts upstream of or within, IDA (occurs in macrophage) PMID:24012418 | involved in, ISS; IEA; ISO
- Brcc3dc (BRCA1/BRCA2-containing complex, subunit 3, domain containing): involved in, IEA; ISS; ISO
- Usp8 (ubiquitin specific peptidase 8): involved in, IEA; ISO
- Usp27x (ubiquitin specific peptidase 27, X chromosome): involved in, IDA PMID:27013495
- Stambp (STAM binding protein): involved in, IEA
- Cyld (CYLD lysine 63 deubiquitinase): involved in, IDA PMID:29291351; IBA
- Usp25 (ubiquitin specific peptidase 25): involved in, IEA; ISO

Genes annotated directly: involved in, ISS; IEA; ISO (10):
- Otud7b (OTU domain containing 7B)
- Usp33 (ubiquitin specific peptidase 33)
- Spata2 (spermatogenesis associated 2)
- Atxn3 (ataxin 3)
- Zranb1 (zinc finger, RAN-binding domain containing 1)
- Yod1 (YOD1 deubiquitinase)
- Otud5 (OTU domain containing 5)
- Otud1 (OTU domain containing 1)
- Psmd14 (proteasome (prosome, macropain) 26S subunit, non-ATPase, 14)
- Usp20 (ubiquitin specific peptidase 20)
